GO term: phosphothreonine residue binding
Species: Macaca mulatta
Database: Gene Ontology annotations
Description: Binding to a phosphorylated threonine residue within a protein.
Identifier: GO:0050816
Parent terms: is a protein phosphorylated amino acid binding
Aspect: molecular function
Evidence codes: IEA electronic annotation

Genes annotated directly (3):
- FBXW7 (F-box and WD repeat domain containing 7): enables, IEA
- NEDD4 (NEDD4 E3 ubiquitin protein ligase): enables, IEA
- PIN1 (peptidylprolyl cis/trans isomerase, NIMA-interacting 1): enables, IEA
